ASCL1 human tf ARCHS4 coexpression
Homo sapiens, Enrichr library ARCHS4 TFs Coexp

Set type: genes whose expression correlates most with the named gene across public RNA-seq samples
Resource: http://amp.pharm.mssm.edu/archs4

Genes (299):
ABAT, ABHD10, AC004951.5, AC009977.1, AC016700.6, AC078899.3, AC104297.1, AC144568.4, ACVR2A, ADGRG1, ADGRV1, AL132640.1, AMZ2P1, APC, ARK2C, ARMH4, ATAT1, AUTS2, BAZ2B, BBS1, BCHE, BEND5, BLCAP, BMERB1, BNIP3P1,
BRD3, BRD8, BTF3L4, C14orf132, C1orf105, C2orf42, CALHM1, CAMK1D, CARM1LP, CBFA2T2, CBX5, CCNJ, CCT7P1, CD200, CDC42EP4, CDH2, CDK20, CELF3, CFAP20, CH17-39B16.5, CHD7, CHODL, CKB, CNPY1, COX6CP16,
CRB1, CRMP1, CTB-50E14.5, CTD-2560C21.1, CTD-3006G17.2, CYP51A1P1, DCAF7, DCAKD, DDX5, DGKB, DLL1, DLL3, DLX1, DLX2, DLX5, DLX6, DPYSL5, DRAXIN, DYNC1I2, DYRK3, DZANK1, EID1, EIF1B, EIF4A1P11, ELAVL2,
ELAVL4, EPHB1, EPHB2, FAM110B, FAM13C, FAM156B, FAM162A, FAM197Y7, FAUP2, FBXL20, FBXO10, FBXW7, FEZ1, FLRT1, FXYD6, FZD3, GDAP1, GDAP1L1, GFM2, GNG2, GPR19, GPR75-ASB3, GRIK3, GRP, GS1-124K5.10,
GSTA4, GTF2I, H3-3A, HDAC2, HDAC9, HMGN1P4, HMGN1P8, HMGN2P11, HNF1A, HNRNPA1, HNRNPA1P11, HNRNPA1P26, HNRNPA1P65, HNRNPA1P66, HNRNPDL, IGSF5, IGSF9, IPO9, JAKMIP2, JAM3, JPT1, KATNBL1, KATNBL1P6, KCNH8, KCNMB1,
KDM5B, KLHL11, KLHL7, LDLRAD3, LLFOS-48D6.2, LMF1, LRRC27, MACROH2A2, MAGED1, MAGED4, MAGED4B, MAGEL2, MAP2, MBIP, MCHR2, MCTS2, MIR9-1HG, MLLT11, MTCYBP32, MYCL, MYT1, NCAN, NDUFB5P1, NELL2, NKAIN4,
NKIRAS2, NKX2-1, NOL4, NPM1P48, NR2F1, NREP, NRXN3, NUTM2E, PAFAH1B3, PAIP2, PCBP4, PCDHB2, PDE6D, PDZRN4, PFN2, PHF21B, PHYHIPL, PIGO, PIK3R3, PJA1, PNMA1, POMT1, POU3F2, POU3F3, POU3F4,
PPT2-EGFL8, PRH1-PRR4, PRR3, PSD3, PTPRN2, PWWP3B, PYGO1, RAP1BP1, RBM28, RBPJP6, RBSN, RCN2, REC8, RECQL5, RFX3, RFX4, RGS16, RO60, RP1-152L7.5, RP1-290F12.3, RP11-1074O12.1, RP11-1259L22.2, RP11-1267H10.2, RP11-1281K21.1, RP11-1319K7.1,
RP11-155G14.5, RP11-17M15.2, RP11-195E2.2, RP11-386G11.11, RP11-401E5.2, RP11-447H19.3, RP11-458F8.1, RP11-536C10.12, RP11-561C5.4, RP11-56H16.1, RP11-613M10.8, RP11-654E17.2, RP11-718B12.1, RP11-72H11.1, RP11-781E19.1, RP11-98J23.2, RPL18P10, RPL21P65, RPL29P3, RPL36AP40, RPL37P25, RPS20P2, RRAGB, RTL6, RTN3,
SALL3, SCN3A, SETBP1, SKA2, SLC32A1, SLC6A10P, SLITRK1, SMARCE1, SMURF2P1, SNCAIP, SNTG1, SNX18P12, SNX18P26, SNX18P7, SOX1, SOX11, SOX4, SOX6, SP9, SPAG9, SRI, SRSF10, SRSF12, ST13P11, ST13P3,
ST18, STMN1, TAF7, TAGLN3, TCF12, TCF4, TFDP2, THAP9, TIA1, TLL2, TMEM169, TMEM222, TMSB15A, TOX3, TRAM1L1, TSG101, TSPAN6, TUBA1A, TUBA1B, TUBB, TUBB2B, TUBB3, TXNDC16, USP11, VAX1,
VPS72, WHRN, WSB1, XKRX, YWHAQ, ZBED8L, ZBTB20, ZFP82, ZKSCAN5, ZNF112, ZNF229, ZNF274, ZNF300, ZNF334, ZNF345, ZNF391, ZNF536, ZNF550, ZNF559-ZNF177, ZNF582, ZNF677, ZNF708, ZNF764, ZSCAN12P1
